# GO0060487 lung epithelial cell differentiation

Organism: Mus musculus
Source: miEAA, miRWalk GO mature

microRNAs (9):
mmu-let-7b-5p, mmu-miR-124-3p, mmu-miR-17-5p, mmu-miR-181a-5p, mmu-miR-26a-5p, mmu-miR-30e-5p, mmu-miR-324-3p, mmu-miR-340-5p, mmu-miR-9-5p
